PD084502
Homo sapiens, Probes & Drugs

Targets (6):
- AKT1 (AKT serine/threonine kinase 1): biochemical pActivity 8.46; cellular pActivity 5.64
- CDK1 (cyclin dependent kinase 1): biochemical pActivity 5.47
- PRKACA (protein kinase cAMP-activated catalytic subunit alpha): biochemical pActivity 7.32
- PRKACB (protein kinase cAMP-activated catalytic subunit beta): biochemical pActivity 7.32
- PRKACG (protein kinase cAMP-activated catalytic subunit gamma): biochemical pActivity 7.32
- SRC (SRC proto-oncogene, non-receptor tyrosine kinase): biochemical pActivity 4.75
